Transcription factor: CEBPG (CCAAT enhancer binding protein gamma)
Species: Homo sapiens
Database: ChEA3 tissue library, other lower GI
Content: genes co-expressed with the factor in samples of this tissue

Co-expressed genes (300):
LRRC8D AFG3L2 MYO5B GCH1 CAB39 STX3 TDP2 GIPC2 GNG12 NHSL1 TNIK SH3BGRL2 SUCLG2 EPCAM SETD3 TDRD7 VPS35 RAVER2 VIL1 NCOA4 CASK DUSP16 SDHD DSC2 NET1
ANKS4B CLIC5 PALS1 UQCRFS1 RNF19B CLRN3 HKDC1 USH1C ATP1B3 MACIR CASP3 PTGER4 BCL2L11 POF1B MB21D2 F2RL1 GOLIM4 CHPT1 RPS6KA3 CCNG1 CHP2 TMPRSS2 DDC GSKIP RAP1A
MFN2 ATP8B1 FARP2 ELOVL7 IDH3A SCP2 SEMA6D NPTN TSPAN8 ALDH3A2 ACOX1 TOM1L1 DSG2 CDH17 ANKMY2 UQCRC2 RBP2 CGN KBTBD11 XK LY75 ABHD3 MCU TNFRSF11A GK
PLD1 PPP1CC CMTM4 PBLD SEC24A PIK3CB TMEM183A TLDC2 SLC25A3 CRACD TRIM14 B3GNT5 TEP1 GFI1 SOWAHA NDFIP2 GPD1 TJP2 RNF128 MTMR11 GHITM ARFGEF2 PDLIM5 ANO6 MPP7
KLF3 A1CF SLC22A23 NBR1 PFKFB2 MYO1D MYO7B OAT HNF4A RMND5A PPIP5K1 SH3RF1 LTA4H GATA6 SOWAHB LGALS2 MDH1 AQP11 RIPK1 MTM1 EGLN1 FDX1 SNX4 CDK8 LGALS4
GLS HNF4G SLC35D1 EPHX2 PLA2G12B PPARA CRLS1 SIPA1L3 MYO1A TSPAN13 OTC C1orf115 HEPH ATL2 LMTK2 KCTD3 CLINT1 DENND5B CDR2 MTMR4 ISX TM4SF20 CYP51A1 PRR5L SLC27A2
PARP12 IL13RA1 EPB41L4B PDSS1 ATRN PSEN1 ZZEF1 NR1I2 MGAT4A SNX2 TM9SF2 SMLR1 TMEM164 VDAC1 PITX2 RBM47 PLCXD2 ACE2 CORO2A CERK LPIN2 GLCE CDX2 UNC5CL STARD7
CYCS TMCC3 ABCB10 GSTA1 SPRY2 MEP1A TSPAN3 NR1H4 CCDC68 ERAP1 AGFG1 LIMA1 GCNT1 FUCA1 LRATD1 DEPDC7 NT5C3A PIK3C2B ATP9A GUCY2C FBXO34 CRYBG1 MAN1A1 ANKH HECA
PLEKHB2 NEDD4L PRKG2 LPGAT1 TMT1B TMEM45B MAF KLHDC2 PTK2B SLC25A5 TINAG CD2AP NFATC2 LIPA ANXA13 HHLA2 MOGAT2 EPB41L3 PLEKHG6 GPBP1L1 PELI1 GALNT1 ME2 GALC MUC13
SLC17A4 KLF5 AADAC UGT8 CMAS RAB11FIP1 ATP6V1B2 LNX2 STK38 SLC38A1 NR5A2 PANK3 LRRC66 ERICH4 NPY6RP FABP1 MISP ENTPD5 APPL2 PCGF5 ZSWIM5 VAPA AP5M1 LRRC19 SGMS1
USP38 KIAA1671 PLOD2 CDKN1B EIF4EBP2 CROT SDHB SLC36A1 VWA5A SLC46A3 SLC7A7 CAST HMGCS1 ATP1A1 NR3C2 LRPPRC TRAF3 SLC39A5 PAPSS2 SULT1B1 GALNT3 BTNL8 VTA1 SLC5A12 CXADR
SLC31A1 GLUD1 HIBADH IGSF3 NCR3LG1 DHRS11 ABCC2 TFG SEL1L3 ADGRG7 KAT2B CARMIL1 TRIM10 PLEKHA6 SBDS SLC2A2 UNC93A DSP MYORG ALDH18A1 CYTH3 PRR15L SLC6A20 MED14 PICALM
